ZBTB44 (zinc finger and BTB domain containing 44)
Homo sapiens, DoRothEA, low-confidence levels D and E

Confidence scale: A (highest, curated) to E (lowest, predicted from motifs or co-expression)

Confidence E, positive mode of regulation (478):
FAM149B1, ANGEL2, CNOT6L, GPATCH2L, KLHL28, SUDS3, THUMPD1, RPAP2, PDPK1, AKAP9, SETD2, SNRNP48, PHIP, PHF20L1, WDR19, ABRAXAS1, TMED8, MRPL12, LGR4, ZZZ3, FBXO33, ARID2, EXD2, SOCS7, MED13,
USF3, TENT2, INTS8, ETFDH, GPBP1L1, RAD21, FAM117B, TCP11L2, PUM2, CNOT7, MPHOSPH8, CCNI, DENND11, SERTAD2, PPM1L, WASHC4, RAD1, KDM5A, TASOR, ANKRD28, MINDY2, PHC3, MARF1, HECTD1, ZNF573,
MCPH1, FOXN3, WDR11, FAM8A1, ZSCAN29, PAPOLG, RBAK, BOD1L1, MRPL42, TNRC6B, FAM76B, TMEM161B, HMG20A, ANKRA2, SATB1, MXI1, PRKD3, MAP4K5, GATAD2B, RSF1, FBXL20, DCAF6, ATOSA, MAT2B, KCTD18,
ZMYM4, WDR26, ZNF704, NEK9, RIF1, AGO4, TTBK2, RMND5A, NCOA2, KLHDC2, ATP7A, RHOBTB1, TBC1D4, ANKIB1, PAXBP1, CREB1, UBE2B, DPP8, PTPN4, CEP57, ATF2, ATG12, BRD3, FBXO11, RFX3,
LRRC37B, RFX7, MAP3K2, DHX40, DICER1, DCP2, KDM3B, NAA30, TSLIG2, PCM1, CEP350, JMJD1C, PVRIG, ACVR2B, EPB41L5, RB1CC1, HOOK3, EPC2, PCMTD1, THAP5, KLHL24, FBXL4, MAP3K5, PAPOLA, SOS1,
CD46, COPE, PIKFYVE, NFXL1, CEP44, PPP4R3B, KDM1A, SETDB2, ARHGDIA, ZNF277, IKZF2, CFL1, ZC3H6, CDK14, DPY19L4, SGMS1, GXYLT1, SETDB1, SEPSECS, CGGBP1, PANK3, TOGARAM1, CREBZF, JMY, SAMD8,
CAPS2, ACTB, ZNF791, ZNF84, CNNM3, MED23, PRP4K, ELF2, MORC3, SMG1, ZNF292, SNX13, EPC1, SMAD4, LRRC57, DENND1B, ARFGEF1, CHMP6, USP46, CEP295, ZFP30, OXR1, CREBBP, FCHO2, WDR48,
MSL2, PIK3CA, ARHGAP21, IKZF5, PLEKHA1, HELZ, ZBTB37, ZNF148, POLR2L, ULK2, KTN1, ZCCHC14, ADNP, SNX30, YIPF4, AVL9, ZNF655, MBOAT2, KANSL1L, IREB2, LSM14A, CARF, ATG2B, PLEKHM3, RO60,
VPS13C, CAPN7, TOP2B, SP1, AGO3, MIER3, CALCOCO1, MICOS13, ZNF677, ALDOA, ATXN3, SP4, RTL8C, AP4E1, FBXO3, TRIM2, BROX, ZNF395, MKRN1, ERCC6, TP53INP1, ZNF322, PURA, USP24, ORC2,
USP48, BCL2L11, SAV1, ALG10B, EPS15, TBC1D15, TSC1, GABPA, PTAR1, BLTP3A, ZBED6, BEND7, MYSM1, CHD6, RPAIN, UBR2, MIS18BP1, TFDP2, ZC3H14, TMEM106B, BRWD1, USP33, PUM1, ZNF326, STAG2,
NFYB, YY1, VPS54, ATP6V1C1, NBR1, SLC35D1, CREBRF, PAXIP1, XPO7, DCLRE1C, KIZ, CDK13, ELP2, BRD10, INO80D, TAB2, SWT1, USP25, CEPT1, N4BP2L2, TRIM33, CYLD, STRN, ITSN2, BIVM,
ERBIN, RNF217, SCAF11, RBM41, DCUN1D1, ATM, VASP, SLTM, ICE2, TAPT1, RBL2, TMEM245, SMAD5, RC3H1, HAUS3, HERC3, ZC3H11A, TIAL1, MAP3K7, FAM199X, ZYG11B, GLCCI1, BRD8, DCAF10, HSDL1,
SMAD2, HBP1, SBNO1, KPNA5, PKN2, RICTOR, RPS6KB1, MTMR10, PHF3, RFC1, CNOT2, PRDM2, HECA, WDFY3, ZC3H8, BTBD8, CCDC186, TLK1, ZNF33B, PHF10, OTUD4, ZC3H12C, CLK4, ERVW-1, TLCD4,
C5orf24, CIPC, PHLDA2, ITCH, CUL5, NR1D2, ZNF891, FMR1, CCNG2, PHF8, CHD2, NSD3, FHIP2A, FRS2, CHD9, DGKE, BRAF, SF3B1, PPP4R2, ZBTB1, KRIT1, BPTF, PIAS1, ZNF318, PFN1,
LEMD3, EPG5, PYCR3, ZNF510, CERT1, LYRM7, UBN2, ERO1B, DYRK1B, VHL, ATF7IP, ELK4, FBXO25, CEP120, YPEL2, EYS, MED13L, PNISR, RSBN1, CCNDBP1, SECISBP2L, PEX1, CDKN2A, ZNF638, IMPG1,
LCORL, CILK1, ZDHHC20, ZNF33A, WWC2, GULP1, MRE11, TRPM7, HYCC2, NIPBL, ZFYVE16, PSIP1, MAPK8, KAT2B, CRBN, RRM2B, TNKS, EDF1, NF1, KIAA1958, ZNF644, ARID4A, ATRX, ZNF24, ZNF451,
CTDSPL2, DST, VCPIP1, TTC17, QSER1, MBTD1, SIRT1, ZRANB1, LCOR, ZNF91, BCLAF1, MARCHF6, TTC21B, ZDHHC17, USP45, FBXL3, NHLRC2, DDI2, ZNF654, UBXN7, USP28, BAZ2B, ARID1B, BLTP1, MIB1,
TOPBP1, NUB1, RCOR3, DSTYK, RASA1, PPM1A, WWP1, ARHGAP5, ANKRD49, ZNF507, KRABD5, TUT4, MOSMO, BBX, XRN1, RBM33, CCDC93, DNAJB14, MED28, SOS2, CASD1, RNF38, PAN3, ZNF354C, ZFYVE1,
CDC42BPA, CEP85L, EP300, CFLAR, TLK2, NPEPPS, TRIM23, FAM135A, AUH, SMARCC2, WAC, ZBTB41, SCAI, FAM161A, ZNF283, PCMTD2, ZNF383, ZNF721, RPS6KA5, DNAJC16, RC3H2, FXR1, CCNG1, TXNDC16, NBPF12,
UBXN4, TBL1XR1, CDKN1B
